endosomal transport (GO:0016197)
Drosophila melanogaster, FlyEnrichr library GO Biological Process GeneRIF

Set type: genes linked to the term through PubMed papers that mention both

Genes (10):
Usp8, Vps8, Rab4, stac, numb, l(2)gd1, Vps13, mys, wash, Hrs
